Gene list: Epithelial Cell Kidney Human
Species: Homo sapiens
Database: Enrichr library CellMarker 2024
Set type: marker genes of a cell type
Resource: http://bio-bigdata.hrbmu.edu.cn/CellMarker/

Genes (15):
- L1CAM (L1 cell adhesion molecule)
- MME (membrane metalloendopeptidase)
- SNAI1 (snail family transcriptional repressor 1)
- CDH1 (cadherin 1)
- EPCAM (epithelial cell adhesion molecule)
- CD34 (CD34 molecule)
- OCLN (occludin)
- KRT18 (keratin 18)
- KRT19 (keratin 19)
- TEK (TEK receptor tyrosine kinase)
- SDC1 (syndecan 1)
- PAX2 (paired box 2)
- KRT8 (keratin 8)
- TJP1 (tight junction protein 1)
- ZEB1 (zinc finger E-box binding homeobox 1)
